Organism: Gallus gallus
Source: miRDB v6.0
Method: targets predicted by MirTarget, scored from 50 to 100; a score above 80 is most likely real

Predicted targets, score 80 to 90 (70):
RHOG2 GRIN2A LOC420807 CLCN1 MINDY3 ERCC6 KIAA1143 NKTR LPIN2 VAV3 KIF2C H2AZ1 MOCOS ANKFY1 EML4 RNF8 ASB7 FBXL3 CASP6 TMEM201 RABEP1 OLFML1 LOC107056693 KLHL34 RHOU
RBMS3 MED13 OMG ARHGAP11B EXPH5 TESK2 PGAP1 ANTXRL NRIP1 SHISA6 HLCS ETNK1 SOS2 PIAS2 QKI PRKAR1A ADK KCNQ5 KLF7 GPD2 GOLT1B LOC769329 NCBP2 ETAA1 BTBD11
WIPF1 NOVA1 MICU3 NOTCH2 TRERF1 DVL1 ELAVL4 ETS1 IRF2BPL CCDC166 GEMIN8 EYA4 HSPA12A ANKLE2 SNX2 ARGLU1 NELL1 EVL SMARCD3 PLEKHM3

Predicted targets, score 90 to 100 (38):
- AURKB (aurora kinase B)
- CACFD1 (calcium channel flower domain containing 1)
- CNEP1R1 (CTD nuclear envelope phosphatase 1 regulatory subunit 1)
- CSNK2A1 (casein kinase 2 alpha 1)
- DCBLD2 (discoidin, CUB and LCCL domain containing 2)
- FOXP2 (forkhead box P2)
- FYN (FYN proto-oncogene, Src family tyrosine kinase)
- FZD4 (frizzled class receptor 4)
- HNRNPU (heterogeneous nuclear ribonucleoprotein U)
- IMPG2 (interphotoreceptor matrix proteoglycan 2)
- KCTD10 (potassium channel tetramerization domain containing 10)
- KDM7A (lysine demethylase 7A)
- KIF4B (kinesin family member 4B)
- KIRREL1 (kirre like nephrin family adhesion molecule 1)
- KPNA3 (karyopherin subunit alpha 3)
- LEFTY1 (left-right determination factor 1)
- LGALS8 (galectin 8)
- LIN28B (lin-28 homolog B)
- LOC395100 (cryptochrome 4)
- LRCH2 (leucine rich repeats and calponin homology domain containing 2)
- LRRTM1 (leucine rich repeat transmembrane neuronal 1)
- MADD (MAP kinase activating death domain)
- MAPK4 (mitogen-activated protein kinase 4)
- MYO1C (myosin IC)
- OSBPL1A (oxysterol binding protein like 1A)
- PCDH7 (protocadherin 7)
- PLXDC1 (plexin domain containing 1)
- PTBP2 (polypyrimidine tract binding protein 2)
- PTPRG (protein tyrosine phosphatase, receptor type G)
- RAB5C (RAB5C, member RAS oncogene family)
- REEP1 (receptor accessory protein 1)
- SAMD8 (sterile alpha motif domain containing 8)
- SNRK (SNF related kinase)
- SOX5 (SRY-box 5)
- SYBU (syntabulin)
- TRMT13 (tRNA methyltransferase 13 homolog)
- UBE2V2 (ubiquitin conjugating enzyme E2 V2)
- VCPIP1 (valosin containing protein interacting protein 1)

Transcript models since retired from RefSeq, score 80 or more (79):
XM_004939024, XM_004939026, XM_004939076, XM_015275131, XM_015275682, XM_015276125, XM_015277185, XM_015277319, XM_015277834, XM_015277946, XM_015278478, XM_015278479, XM_015278480, XM_015278481, XM_015278482, XM_015278483, XM_015279600, XM_015281036, XM_015281037, XM_015281038, XM_015281041, XM_015281144, XM_015281146, XM_015281499, XM_015281819,
XM_015282329, XM_015282686, XM_015283790, XM_015283791, XM_015284118, XM_015284495, XM_015284496, XM_015284497, XM_015284498, XM_015284499, XM_015284500, XM_015284501, XM_015284502, XM_015284505, XM_015284603, XM_015285331, XM_015286236, XM_015286240, XM_015286243, XM_015286421, XM_015286512, XM_015286513, XM_015287472, XM_015287473, XM_015287958,
XM_015287959, XM_015288398, XM_015290136, XM_015290139, XM_015290140, XM_015290143, XM_015290144, XM_015290145, XM_015290147, XM_015290204, XM_015290218, XM_015290225, XM_015290737, XM_015290738, XM_015290948, XM_015290950, XM_015290952, XM_015291781, XM_015291907, XM_015291913, XM_015292936, XM_015294043, XM_015295971, XM_015296049, XM_015298735,
XM_015298743, XM_418494, XM_420237, XM_424842

microRNA: gga-miR-499-5p
